# gnathodiaphyseal dysplasia

Organism: Danio rerio
Source: Alliance of Genome Resources disease annotations
Evidence codes: IEA electronic annotation

An osteochondrodysplasia characterized by cementoosseous lesions of the jawbones, bone fragility, bowing/cortical thickening of tubular bones, and diaphyseal sclerosis of long bones that has material basis in heterozygous mutation in the ANO5 gene on chromosome 11p14.3.

Associated genes (2):
- ano5a (anoctamin 5a): implicated via orthology, IEA based on ANO5 (Hsa), Ano5 (Mmu)
- ano5b (anoctamin 5b): implicated via orthology, IEA based on ANO5 (Hsa), Ano5 (Mmu)

Identifier: DOID:0111533
Synonyms: GDD; gnathodiaphyseal sclerosis; Levin syndrome 2; osteogenesis imperfecta, Levin type; osteogenesis imperfecta with unusual skeletal lesions
Parent terms: is a autosomal dominant disease; is a osteogenesis imperfecta; is a Jaw Abnormalities
